Organism: Homo sapiens
Source: miEAA, miRWalk GO mature

microRNAs (90):
hsa-let-7a-5p hsa-let-7b-5p hsa-let-7c hsa-let-7c-5p hsa-let-7d-5p hsa-let-7e-5p hsa-let-7g-5p hsa-miR-1-3p hsa-miR-101-3p hsa-miR-103a-3p hsa-miR-106a-5p hsa-miR-106b-5p hsa-miR-10b-5p hsa-miR-122-5p hsa-miR-124-3p hsa-miR-125a-5p hsa-miR-125b-5p hsa-miR-128-3p hsa-miR-133a-3p hsa-miR-140-5p hsa-miR-141-3p hsa-miR-142-3p hsa-miR-148b-3p hsa-miR-152-3p hsa-miR-155-5p
hsa-miR-16-5p hsa-miR-17-5p hsa-miR-181a-5p hsa-miR-183-5p hsa-miR-185-5p hsa-miR-186-5p hsa-miR-18a-5p hsa-miR-191-5p hsa-miR-192-5p hsa-miR-193b-3p hsa-miR-194-5p hsa-miR-197-3p hsa-miR-199a-5p hsa-miR-199b-5p hsa-miR-200a-3p hsa-miR-204-5p hsa-miR-205-5p hsa-miR-20a-3p hsa-miR-20a-5p hsa-miR-21-5p hsa-miR-210-3p hsa-miR-215-5p hsa-miR-22-3p hsa-miR-222-3p hsa-miR-223-3p
hsa-miR-23b-3p hsa-miR-24-3p hsa-miR-26a-5p hsa-miR-26b-5p hsa-miR-296-3p hsa-miR-29a-3p hsa-miR-29b-3p hsa-miR-29c-3p hsa-miR-30a-5p hsa-miR-30b-5p hsa-miR-30c-5p hsa-miR-30d-5p hsa-miR-32-5p hsa-miR-320a-3p hsa-miR-324-5p hsa-miR-326 hsa-miR-331-3p hsa-miR-335-5p hsa-miR-33a-5p hsa-miR-346 hsa-miR-34a-5p hsa-miR-361-5p hsa-miR-370-3p hsa-miR-375-3p hsa-miR-377-3p
hsa-miR-423-3p hsa-miR-423-5p hsa-miR-455-3p hsa-miR-484 hsa-miR-503-5p hsa-miR-519d-3p hsa-miR-548d-3p hsa-miR-559 hsa-miR-615-3p hsa-miR-7-5p hsa-miR-877-3p hsa-miR-9-5p hsa-miR-92a-3p hsa-miR-96-5p hsa-miR-98-5p

microRNA set: GO0042060 wound healing
